GO term: norepinephrine-epinephrine-mediated vasodilation involved in regulation of systemic arterial blood pressure
Species: Xenopus tropicalis
Database: Gene Ontology annotations
Description: A process that results in an increase in the diameter of an artery during the norepinephrine-epinephrine response to blood pressure change.
Identifier: GO:0002025
Synonyms: noradrenaline-adrenaline vasodilation involved in regulation of blood pressure; norepinephrine-epinephrine vasodilation during blood pressure regulation; vasodilation by norepinephrine-epinephrine involved in regulation of systemic arterial blood pressure
Parent terms: is a negative regulation of systemic arterial blood pressure; is a vasodilation; part of regulation of systemic arterial blood pressure by norepinephrine-epinephrine
Aspect: biological process
Evidence codes: IBA biological aspect of ancestor

Genes annotated directly (3):
- adrb2 (adrenoceptor beta 2): involved in, IBA
- adrb1 (adrenoceptor beta 1): involved in, IBA
- LOC116412276: involved in, IBA
